# respiratory growth: decreased (glucose)

Organism: Saccharomyces cerevisiae S288C
Source: Saccharomyces Genome Database phenotype annotations

Genes whose perturbation gives this phenotype (1):
- MOD5 (tRNA dimethylallyltransferase): null, classical genetics, nonfermentable carbon source, not rescued by K294Q, equivalent to human TRIT1 mutation implicated in respiratory disease PMID:24901367

Parent terms: is a respiratory growth: decreased
